GO term: heme B biosynthetic process
Species: Bos taurus
Database: Gene Ontology annotations
Description: The chemical reactions and pathways resulting in the formation of heme B, a Fe(II) porphyrin complex readily isolated from the hemoglobin of beef blood, but also found in other proteins including other hemoglobins, myoglobins, cytochromes P-450, catalases, peroxidases as well as b type cytochromes.
Identifier: GO:0006785
Synonyms: haem B biosynthesis; haem B biosynthetic process; heme B anabolism; heme B biosynthesis; heme B formation; heme B synthesis
Parent terms: is a heme biosynthetic process
Aspect: biological process
Evidence codes: IEA electronic annotation

Genes annotated directly: involved in, IEA (7):
ALAD, CPOX, FECH, HMBS, PPOX, UROD, UROS
